# deubiquitinase activator activity

Organism: Arabidopsis thaliana
Source: Gene Ontology annotations
Aspect: molecular function
Evidence codes: IBA biological aspect of ancestor

Binds to and increases the activity of a deubiquitinase.

Genes annotated directly (2):
- AT2G37160 (Transducin/WD40 repeat-like superfamily protein): enables, IBA
- AT3G53390 (Transducin/WD40 repeat-like superfamily protein): enables, IBA

Identifier: GO:0035800
Parent terms: is a peptidase activator activity
